Organism: Homo sapiens
Source: Enrichr library Rummagene transcription factors
Set type: gene sets mined from supplementary tables of open-access papers
Resource: https://rummagene.com/

Genes (839):
AACS AADACL4 ABCA1 ABCC1 ABCC12 ABCC3 ABCC4 ABHD2 ABL1 ABLIM2 ACBD6 ACKR3 ACTN1 ACTN4 ADAM9 ADCY9 ADD3 ADGRA2 ADORA2B ADSS2 AFAP1 AFDN AFF1 AGBL4 AHNAK
AICDA AIMP2 AK5 AKAP13 AKAP6 AKR1C1 AKR1C2 AKR1C3 AKR1C4 ALCAM ALDH8A1 ALK AMOTL1 AMOTL2 AMPD3 ANGPTL4 ANK2 ANKFY1 ANKRD1 ANKRD28 ANKRD33 ANKRD44 ANKRD50 ANTXR1 ANTXR2
ANXA11 ANXA2 ANXA2P2 ANXA5 AOPEP AP1M1 AP1S1 AP3S2 APP APPBP2 ARHGAP24 ARHGAP26 ARHGAP32 ARHGAP42 ARHGEF3 ARID5B ARL15 ARMH3 ARSG ARVCF ASAP1 ASAP2 ASB5 ASIC1 ASXL2
ATF6B ATG4C ATG7 ATL3 ATOH8 ATOX1 ATP10A ATP2B4 ATP6V1A ATP8A1 ATP8B4 ATXN1 BACH2 BBS10 BBX BCAS3 BCKDHB BCL3 BDKRB2 BFSP1 BICC1 BMERB1 BMF BMP8A BMP8B
BMPER BNC1 BNC2 BORCS5 BRCA1 BTG1 BTG2 C1GALT1 CABLES1 CACNA1C CALD1 CAMK2D CAMTA1 CAPN2 CAPSL CAPZB CARS2 CATSPERG CAV2 CAVIN1 CAVIN3 CBFB CBLB CCBE1 CCDC62
CCDC80 CCKAR CCL20 CCNY CCR7 CD200R1 CD200R1L CD28 CD36 CD9 CDC14A CDC14B CDC14C CDC42EP3 CDC42EP4 CDH5 CDIPT CDK17 CDK5RAP2 CDKAL1 CEP120 CEP152 CHD9 CHEK2 CHIC2
CHST11 CHST3 CHSY1 CIC CILK1 CKAP4 CLDN20 CLEC16A CLIC5 CLIP1 CLIP2 CLN3 CLSTN1 CMKLR1 CMTM7 CNKSR3 CNTN3 CNTNAP2 CNTNAP5 CNTRL COL15A1 COL1A2 COL25A1 COL28A1 COL4A2
COL6A3 COLEC12 COLGALT2 COMMD1 CORO2B CORT CP CPA4 CPPED1 CPXM2 CRADD CREB1 CRISPLD1 CRISPLD2 CRTC3 CRY2 CRYL1 CSGALNACT1 CSRNP1 CTNNA1 CTNNAL1 CTNNB1 CTPS1 CTSC CUBN
CUEDC1 CWC15 CYP7B1 DAAM2 DBN1 DCLK1 DCN DCUN1D4 DDAH1 DDHD1 DENND2B DHRS3 DHRS7B DIAPH1 DICER1 DKK3 DNAAF1 DNAJB1 DOCK10 DOCK3 DOCK4 DPYD DPYSL3 DST DSTYK
DUSP1 DUSP6 DYNC2I1 EBF1 EBF2 ECM2 ECRG4 EEPD1 EFCAB10 EFEMP1 EFNA5 EHD1 EIF2B2 EIF3E EIF4EBP1 ELK3 ELL EMC3 EMC4 EMILIN2 EN1 ENAH ENC1 ENPP2 EPAS1
EPB41L2 EPG5 EPHA3 ERC1 ERP44 ERRFI1 ESR1 ESRRG ETS1 ETV1 EVL EXD2 EXT1 EYA2 F2RL1 FAAP20 FAM193B FAM20A FAP FAT4 FBH1 FER1L6 FHDC1 FHIP1B FHIT
FHL2 FIBIN FILIP1L FKBPL FKRP FLNB FLRT2 FLT1 FLVCR2 FMNL2 FNBP1 FNDC1 FNDC3B FNIP2 FOSL2 FOXI1 FOXN3 FOXP1 FRMD4A FSIP1 FYN FZD6 GAS6 GAS7 GASK1B
GATA2 GBE1 GDF5 GLI3 GMDS GMPS GNAQ GOLM2 GPR87 GRAMD1C GRB14 GRIA1 GSG1 HCK HDAC4 HDAC9 HEG1 HERC3 HEXA HHAT HIBCH HIPK2 HMG20B HMOX1 HNMT
HOXB1 HPCAL1 HRH1 HSBP1 HSP90AB1 HSP90AB3P HSPG2 HTRA1 IFIT3 IFT81 IGF1R IGF2BP2 IL16 IL17D IL1RAP IL31RA ILDR1 IMPA2 INA INKA2 INO80C INSIG2 IPMK IQGAP1 IRF2BP2
IRS1 ITGA8 ITGB5 ITGBL1 ITPRIP IWS1 JUN KANK1 KANK2 KCNE4 KCNJ15 KCNK2 KCNMA1 KCNQ1 KCTD10 KCTD3 KDM1B KIAA1671 KICS2 KIF2A KLF17 KLF7 KLHL28 KLHL42 KRT39
KRT81 KSR2 KTN1 LACTB LAMA2 LAMB1 LAMC1 LAMC2 LARGE1 LARP6 LDHA LEP LETM2 LGALS3 LHFPL6 LHFPL7 LIMA1 LIPC LMBRD1 LNX2 LOX LOXL4 LPAR1 LPIN2 LPP
LRMDA LRRC4C LRRC59 LTBP1 LTBP2 LY6G5C LYRM1 LYST M1AP MACC1 MAGI1 MALRD1 MAN1C1 MAP2 MAP2K2 MAP3K20 MAP3K7CL MAP4K4 MAPK10 MARCHF2 MARVELD2 MAST4 MAT2B MBD2 MCU
MDFIC ME3 MED13L MED15 METAP1 METTL27 MFSD2A MGAT5 MGLL MKX MLLT1 MMADHC MMP19 MMP2 MMP28 MOCS1 MPP7 MRPL13 MRPS22 MRTFA MSANTD3-TMEFF1 MT1X MT2A MTCL1 MTHFD2
MTHFD2L MYCBP2 MYH3 MYLK MYO10 MYO18B MYO1H MYO7B MYRIP NAALADL2 NALCN NAV1 NAV2 NAV3 NBAS NCALD NCOA3 NCOR2 NDST1 NET1 NFATC1 NFATC2 NFIA NFX1 NFYB
NGFR NHSL1 NIBAN2 NINJ2 NMNAT2 NNMT NOA1 NPR3 NR2F1 NREP NRP1 NRP2 NSMCE1 NT5E NTM NUAK1 NUFIP1 NUP160 NWD1 OAS1 OAT OBSCN ODAD3 OLFML2A OLFML2B
OMD OPTC OSBPL10 OXNAD1 P3H2 P4HA1 PALLD PALM2AKAP2 PAPSS1 PARD3B PARVB PAX6 PAX8 PBX4 PCID2 PCSK7 PDE1C PDE4B PDE9A PDGFRA PDLIM5 PDP2 PFDN4 PFKP PGD
PGS1 PHC2 PHF20 PICALM PIEZO2 PIGC PIGL PIGN PIGP PIK3C3 PIM1 PITPNB PITPNM2 PKD2 PLA2G4A PLAU PLCB4 PLCE1 PLEKHA2 PLEKHA6 PLEKHF1 PLIN3 PLSCR4 PLXNA2 PMFBP1
POLD4 POLR3H PPARG PPFIBP2 PPM1H PPM1L PPP1R12B PPP1R1C PPP1R7 PPP3CA PRAG1 PRDM1 PRDM11 PRDM2 PRICKLE2 PRIM2 PRIMPOL PRKCA PRKCE PRKCH PRKD1 PRLR PRR5L PRUNE2 PSAP
PSMA5 PSMB6 PTDSS1 PTGIS PTPRJ PURA PVALB PWWP2A PXDN PXN QPCT QTGAL RAB8B RAD23B RAD51B RAI14 RALB RALGPS1 RANBP9 RAPGEF1 RAPGEF4 RARA RARRES1 RASAL2 RASGEF1B
RASSF4 RBMS1 RBMS3 RCAN1 RCAN2 RERE RET RFC2 RFX8 RGL1 RGS20 RIC1 RILPL2 RIN1 RIN3 ROR1 RPGRIP1L RPL3 RPLP0 RPLP0P6 RPRD1B RPS10 RSPO2 RTKN2 RUBCNL
RUNX1 RUNX2 RWDD4 RXRA RYBP S100A10 S100B S1PR1 SACS SAMD15 SASH1 SBF2 SBNO2 SCAF8 SCARA5 SCARB1 SCLT1 SDK2 SEC31A SEMA3C SEMA6D SERPINB12 SERPINB7 SERPINE1 SESN3
SETBP1 SETD4 SF1 SF3B3 SGCD SGIP1 SGK2 SGMS2 SH2D4A SH3BP4 SH3PXD2A SH3TC2 SHISAL2A SHROOM3 SIGLEC15 SIRPA SKAP2 SLA SLC12A2 SLC14A2 SLC16A7 SLC22A23 SLC25A26 SLC25A37 SLC28A1
SLC28A3 SLC8A1 SLCO3A1 SLF2 SLFN5 SLX4IP SLX9 SMAD3 SMAD6 SMIM3 SMNDC1 SMURF2 SMYD3 SNUPN SNX33 SNX6 SNX9 SOCS3 SORBS2 SORL1 SORT1 SPARC SPATA9 SPINK2 SQOR
SRFBP1 SRGN SRPK2 SSBP4 SSH1 SSH2 SSX2IP STAC STARD7 STAT6 STEAP3 STIM1 STK32C STK38L STK40 STON2 STXBP6 SUB1 SUGCT SUSD1 SVIL SYN2 SYNE1 SYNJ2 TANC1
TANC2 TBC1D16 TBC1D4 TBX3 TCF4 TCF7L1 TCTN2 TEK TENM4 TEX44 TGFB2 TGFBI TGFBR2 TGIF1 THEM4 TIMP2 TIPE3 TLN2 TM4SF20 TMBIM1 TMEFF1 TMEM131 TMEM170B TMEM219 TMEM232
TMEM245 TNFRSF19 TNFRSF1A TNFRSF8 TNFSF15 TNFSF8 TNIK TNIP1 TNS1 TNS3 TOM1L2 TOX2 TP63 TPCN1 TPD52 TPST1 TRAFD1 TRAM2 TRIB2 TRIM55 TRIM62 TRPC6 TRPS1 TSC22D1 TSPAN15
TSPAN18 TTC28 TTC7A UBAP1 UBAP2 UBE2E2 UBE2G1 UBE3A UBXN6 UCHL5 ULK4 UNG UQCC1 USP40 UTP3 VAC14 VASP VCL VEGFC VEPH1 VGLL3 VGLL4 VMP1 VPS13D VPS53
WASF3 WBP1L WDFY2 WDHD1 WDR1 WDR27 WDR89 WEE1 WWOX XPNPEP1 XPO6 XYLT1 YAP1 YPEL2 YWHAE YWHAZ ZBTB20 ZBTB7A ZC3H3 ZCCHC24 ZCWPW2 ZDHHC7 ZEB2 ZFAND5 ZFP36
ZFP64 ZMAT5 ZNF281 ZNF3 ZNF365 ZNF366 ZNF438 ZNF444 ZNF471 ZNF474 ZNF516 ZNHIT6 ZPLD1 ZSCAN30

Set: PMC6344081-elife-40364-supp5.xlsx-PLZF Peaks H3K27Ac unchanged-Unnamed 10 ZBTB16
Study: PMC6344081
